# histone H3R3 demethylase activity (GO:0033749)

Organism: Homo sapiens
Source: miEAA, GO Annotations indirect mature

microRNAs (3):
- hsa-miR-484
- hsa-miR-1260b
- hsa-miR-92a-3p
